# Abnormal circulating hepatic transaminase concentration

Organism: Homo sapiens
Source: Human Phenotype Ontology gene annotations
Further genes annotated only to more specific terms: 382

Any deviation from the normal concentration in the blood circulation of alanine aminotransferase or aspartate aminotransferase.

Genes in whose patients this phenotype was looked for and not seen (1):
- BNIP1 (BCL2 interacting protein 1): spondyloepiphyseal dysplasia, Holling type (OMIM:621345, 0/1)

Identifier: HP:0430135
Synonyms: Abnormal circulating hepatic transaminase activity
Parent terms: is a Abnormal circulating enzyme concentration or activity
Child terms with annotated genes: Elevated circulating hepatic transaminase concentration (382)
